Organism: Canis lupus familiaris
Source: Gene Ontology annotations
Aspect: molecular function
Evidence codes: IBA biological aspect of ancestor; IEA electronic annotation

Genes annotated directly (4):
- PI4K2A: enables, IEA
- PI4K2B: enables, IEA; IBA
- PI4KA: enables, IEA; IBA
- PI4KB: enables, IEA

GO term: 1-phosphatidylinositol 4-kinase activity
Catalysis of the reaction: a 1-phosphatidyl-1D-myo-inositol + ATP = a 1-phosphatidyl-1D-myo-inositol 4-phosphate + ADP + H+.
Identifier: GO:0004430
Synonyms: phosphatidylinositol 4-kinase activity; PI 4-kinase activity; PI4-kinase activity; PI4K; PI4K-alpha activity; PtdIns-4-kinase activity
Parent terms: is a phosphatidylinositol kinase activity
